# MKN-7

Organism: Homo sapiens
Source: Harmonizome dataset Klijn et al., Nat. Biotechnol., 2015 Cell Line Gene Expression Profiles
Set type: cell line
Association: gene-cell line associations by differential expression of gene across cell lines
Measurement: gene expression by RNA-seq

A immortal human stomach-derived cell line cell that has the characteristics: c-erbB-2 expressing gastric adenocarcinoma. Differentiated type. (Cell Line Ontology, CLO_0050805)

High expression (859):
ACKR2, RASAL2-AS1, CHID1, ZSCAN12P1, AP5S1, PIAS1, RALA, DBF4B, PROX2, TMEM25, FUT8-AS1, LOC100131262, MAVS, ANKRD13C, ZNF114, CEACAM19, CDK5RAP1, ALS2CL, LOC646999, FEM1A, NEMF, EFTUD2, ZNF165, USF2, COL4A4,
PEPD, REXO2, DYNLT4, DNAAF19, C19orf12, CACNB1, OSR2, ZNF431, PPP2R3A, PLEKHA7, STIM1, TSSC4, CCDC43, TRMO, PDCD2L, PLK3, IGFBP4, CLCF1, DCP1A, WDR88, TIMM29, DTNB, EIF2S1, SMYD5, XPA,
CCDC9B, SIRT3, ADAMTSL4, LAMA3, TRAIP, NFRKB, ZNF302, ZNF512B, GRAMD2B, MAP3K9, NME6, LOC100506321, MIR4687, CDK12, NEDD4L, EPS8L2, DMKN, UPF1, SLFNL1, MLH3, ACAD8, SPECC1L, PRMT5-AS1, GPATCH1, ATRN,
ABHD16B, LRRC61, KLHDC2, CCNE1, PRMT5, ANKLE2, LOC100506411, PSMD13, IFT46, UQCRFS1, PCNX1, TRIM17, CYSRT1, ARCN1, MED1, MFSD8, FBXL20, MPP3, CAPNS1, RNF26, ATG14, URI1, LOC100130547, MIR4691, AURKA,
TOLLIP, MOB2, MRPL52, OIP5, DDX51, MAX, CHKA, SARS2, NUP98, ANKS6, GARIN1A, COL4A3, LOC100506469, NF2, RAD54L2, YTHDF1, RNF214, DDX27, F3, FOXRED1, IPO4, ALG8, C12orf43, RASAL2, RAB30-DT,
POP4, FBXO27, ZNF181, IL11, ZNF260, SYNE4, TSC1, RIPOR1, CWC15, RBM44, TAF10, NFE2L3, CILP2, PABPC1L, ANKRD13A, PGAP2, RGL3, NECTIN2, RCN2, RNF123, ZGPAT, ZNF853, MTG2, ZFYVE26, GREB1L,
ZNF567, URGCP, RABGGTA, GAPDHS, SMURF2, KMT2B, NUP214, DHRS1, PIGO, USP35, CHRNB1, DNAJC16, CCDC142, YWHAH-AS1, PTGES, RPL19, ZNF175, SIPA1L1, CD274, OSBPL2, TWSG1, TACC1, BET1L, TNFRSF21, CCDC85C,
UPK2, INTS4, SPTBN1, LOC728975, CCDC120, TINAGL1, AREL1, ARHGEF39, LAMTOR1, OVOL3, ZNF529, GALT, GARRE1, PLEKHF1, TLCD5, ZNF841, ADRM1, EXT2, ZNF133, MIR324, ADAMTS6, KCTD21-AS1, MYH3, AXL, ACTR3C,
NPEPPS, APMAP, BDNF-AS, SLC37A2, PIGT, LAMB3, DDX60L, LTBP2, MICAL2, PANK2, DUSP10, STARD3, SPTAN1, FUT8, TBX10, TRMT1, INPPL1, LOC391322, ZNF850, CHURC1-FNTB, MRE11, FNTB, SIN3B, CCND1, DNAJC5,
KDM1A, RNF224, PHLDB3, NR1H3, ZNF566, CRCP, RABGAP1, ZNF146, RASSF7, ZW10, NDUFC2, RBM42, TTPAL, DMAC2L, BDNF, TOX4, PMEPA1, DNAJB6, KCTD21, TPD52L2, CLBA1, ZSWIM1, ITCH, UBA2, ZNF875,
FLNB-AS1, HAUS5, PNPLA2, CCDC107, KIRREL3, TGM2, DEPDC1, SLFNL1-AS1, YIPF2, TOP2A, NDC80, AP2A2, RAET1G, SLC17A5, PHLDB2, ADISSP, NDUFC2-KCTD14, CDK2, EZR, TMEM203, CARS2, CWF19L2, LAMC2, ADM, KIF18B,
RDX, DUSP14, RAPGEF2, TBCEL, PGAP3, FRAS1, PSMF1, SNORD17, CLPB, ERBB2, PPP4R1L, GOSR2, PLEC, ATRIP, TAF4, ACTR5, LOC100287837, C3, CCDC82, RAB11FIP5, MIR4728, GPR107, LTB4R, SIM2, FZD2,
AP1G2, NAT1, DPH7, GPATCH2L, SNORD110, AJUBA, AAMDC, UACA, MYH11, GJC1, NDUFV1, MSANTD2, CLCN5, ALKBH6, CREB3, BCL9L, SPACA6, PLEKHN1, STPG4, ARFGAP1, RTRAF, ZKSCAN8P1, NEK7, KIF18A, CHAD,
CPEB4, SIK3, CHST11, PROSER3, MOK, VCPKMT, WDR62, POLR2I, DUSP3, BCL2L2, CAMK2B, NEDD9, MIEN1, BORCS8, DNAJC30, ATP11A, HYI, PRPF6, ABCD4, FLJ23867, FAM86C1P, TMEM139, SNORD62B, STT3A, GPATCH8,
CUL5, NFAT5, SZT2, TICAM1, AKAP8, RIC8A, MIEF2, TCAP, ZNF565, UCKL1-AS1, ZNF714, GRAMD1B, RGP1, LTB4R2, FLNB, SUMF1, TRAPPC10, BAG1, JRKL, AUNIP, RBAKDN, CPNE1, PLAAT3, ATXN2, TMEM147,
HBEGF, CLTB, FGD6, SLC39A13, INPP4B, MOCS3, SUCO, ZNF12, ACAA1, COX7A1, LOC100293044, TRIM68, TIMM10B, CSTF1, QSOX1, MAST4, MAN2C1, MIR1914, RPL23AP64, EMC10, ZNF432, ZNFX1, SDCBP2-AS1, CENATAC, DYSF,
PSMA3-AS1, CEP295, LOC100506282, ZNF530, ARHGAP42, MYD88, MAOA, MAP2K1, LOC100132240, POLR2L, ZNF426, ALDH1A3, NR2F2, ZNF550, CHMP5, TRIP10, NOP9, RBM25, MIR3936HG, LRSAM1, NHS, SNAPC1, EXD2, YWHAB, GTF3C5,
LOC257396, NUDCD3, TNFAIP1, MYH16, CPOX, LSM14A, NMT1, H2BC5, AKR1B1, PHKA2, CPTP, SLC37A4, ERCC6, UBAP2, MOB3B, DGKA, SLC22A1, NFKBID, CSE1L, IGHMBP2, SLC39A4, ACBD4, ATP6V1D, LAMA5, SH2D3A,
CBL, C19orf33, C2CD2L, PPP6R3, C1orf116, VDAC3, STAU1, CTNNAL1, THBS1, D2HGDH, ILK, SCAF8, DIDO1, EIF3F, ARHGAP27, ZNF85, OSER1, RUNX1, TOLLIP-DT, MGME1, BIRC2, C11orf24, SFSWAP, S100A5, DSE,
SNORA3B, PCYOX1, LOC728752, YIF1B, TECPR2, MTHFSD, SMG9, DTYMK, MAN2A2, TMEM106A, SMOX, TRAF2, RNF31, EI24, TRPV1, FHOD3, L1CAM, RNH1, CIMIP2A, PSMD4, UBE2D4, NUAK1, TIRAP, STARD13, KIF23,
E2F1, PPP1R26-AS1, GPI, ARHGAP29, FHIP1B, ZNF585B, PERM1, PCIF1, HTATSF1P2, CLIP4, EPB41L2, FER1L4, AMPD3, RAET1E-AS1, BTN2A1, ALKBH8, ARFGEF2, UQCC1, CD151, COPE, B3GALT4, TRPC4AP, SEMA7A, TTC12, LPIN3,
TMEM260, HECTD4, PLB1, APLP2, TUFT1, ACP7, LOC644762, ALG10, MIGA2, LIMA1, RAPSN, FBXL18, VKORC1L1, SMG5, KLC3, PINK1, UNC13D, PROSER2, RBM23, TESMIN, PSMA7, SPATA31H1, MCTS2, MEIOC, CHD8,
POFUT1, GINS4, SIPA1L3, ARFIP2, TTN-AS1, HROB, TOMM34, PIGW, GDPGP1, LRFN3, PTDSS2, RALBP1, REX1BD, NEURL1, CHRNA10, SNORA3A, EXT1, MYO1E, PRNP, IDH3B, LOC100652758, CCDC69, SACK1D, ARFRP1, TMUB2,
LOC100268168, VEZT, UNC45A, ZBTB43, FKRP, MIR1304, SCNN1D, CCDC51, PALS1, NEIL1, SIK2, C2orf42, ARHGEF17, RPL19P12, TMEM245, DCDC2B, PTPRB, GIT2, GRB7, PHKA2-AS1, ACADVL, RBM41, PAQR7, PTTG1IP, KNSTRN,
BTBD19, PAAF1, TMEM80, TRIM66, PRKAR2A-AS1, ZDHHC24, AQP11, FLII, BLCAP, HYLS1, PPFIA1, SLC39A8, CHMP1B, UBE4A, LOC100288069, PKP3, SYS1-DBNDD2, LPCAT2, SNORD6, TEX2, PMEL, SNW1, IVD, E2F8, SNORA52,
IFT54, NDUFA10, XRRA1, TGFA, SIX4, ZC2HC1C, POLR3F, UBE2Z, KDM4D, LOC440434, SNORD15B, UCKL1, RSF1, ST14, CDAN1, NUMA1, ARHGEF12, TGFBR2, EMSY, ELOVL1, TAP2, CEBPG, PPIL1, PPME1, LOC100272217,
ILF3-DT, CIZ1, TPCN2, AFG3L2, ZNF41, DDX31, USP47, ZNF587, RNU2-2, MYSM1, TLK2, ANGEL1, ANKRD9, ABL2, RNU2-1, RIOK3, ELMO2, CEP192, EMC1, MED6, QSOX2, TUBB4B, EGFL7, LPAR2, FADD,
WNK4, CRTC1, ZNF79, AGAP1, INTS11, RTEL1, PRCP, BOK, APEH, GMPPB, PLSCR3, DPYD, MOGS, ITGA2, RNF141, SERPINF2, TEAD1, LOC100506023, LOC100507053, ADAM8, AASDHPPT, OXSR1, UBOX5, DBNDD2, KMT2A,
CBFA2T2, CEP76, SBF2-AS1, ZNF813, CTSF, MSMP, USP40, PEX19, ANAPC7, PCNX4, CAPRIN2, CTSW, UBE2V1, SNORA40, HECTD1, ZNF519, SLC2A8, BMS1P20, CTPS1, POLR2J4, CDC42EP3, NACC1, TSC22D2, HINFP, H2AC6,
C6orf132, ZNF350, SSH3, TOR1B, SNX6, DHX35, COL12A1, TBCK, LINC01530, CEP170B, XYLT2, ZNF69, ASB6, GLS, NAP1L4, CDC42EP2, NDUFS8, TRMT5, PRDX6, LOC100134822, TMEM256-PLSCR3, NFKBIE, GCN1, MIR647, SLC35F2,
CDKN3, AURKC, ZRSR2, MATN2, GARIN5A, EPHA2, CC2D1A, RPS6KL1, ZNF202, DDRGK1, STYK1, LIN37, MAGEF1, PSMD14, ARHGEF26, LOC284600, ARHGEF18, DENND1A, SMARCE1, DISP2, CLHC1, MANBA, KXD1, SLC34A3, HOXA5,
SLC16A8, ZNF510, MIR22HG, LMNTD2, TBC1D13, VPS9D1-AS1, ZBTB26, GLB1L2, CRYBG2, DNAJC10, MTMR3, H2BC6, SNORA18, LOC644656, UBE2C, POMT1, PSMB7, ACAT1, TRPM2, PVR, STRN3, SBF2, PRRG2, DRD4, RAB42,
BRAP, NCOA6, VAPB, SLC13A3, TMED1, MYPOP, NSF, PEDS1-UBE2V1, ZNF461, SRSF11, GSS, CTSZ, ALCAM, MYH15, IPO7, SLC25A22, LRRC8E, RPUSD4, PKM, USP14, LOC692247, RAB22A, SRPRA, ZNF592, RBM19,
LOC100507656, TTN, FANCM, GON4L, FURIN, NCEH1, DOLPP1, SLC5A4, ZHX3, GID8, ZNF701, WDR18, PARS2, SIRAL1, ZNF559-ZNF177, GUCD1, COXFA4L3, RIOX1, CEMIP, MRPL21, PTPN2, HMGA1P4, CNKSR1, LINC01061, TNFAIP3,
VPS52, RBMS2, EPHA10, DAAM1, ADA, PAQR6, SS18L1, TSPAN6, ABCF1

Low expression (719):
CREBL2, DUSP16, RNF41, GCAT, STMP1, RNF122, MIAT, NEU1, ZSCAN32, SNX19, USP39, SDHA, ARL3, BBIP1, NAA60, SLC71A1, MID1IP1, CENPBD2P, LOC100288152, SCAF11, RPL41, ATP11C, RPL23AP82, IPO8, RHOBTB1,
ZNF263, ARL5A, THAP2, SCD, ARID2, TMEM140, DRAM2, LINC00938, C2orf76, BLOC1S2, SUCLG1, PTGES3, EEF2, ZNF174, MSH4, HIP1, AQP1, PRMT6, DNAL4, LAMTOR5, AKIRIN2, GSTA4, TSFM, SLC11A2, KRCC1,
ATP23, DIAPH2, KCMF1, UBQLN1, VDAC2, CCNI, STS, ATF1, CTDP1, ZNF862, IMMT, WASH7P, DBI, NEK3, TMEM161B-DT, RAB24, PCBP2, VMA22, TXNL4A, VCF1, ZFAND5, PFKFB3, ZNF721, GAPDH, CNTLN,
R3HDM1, CNPY2, AP4M1, COX5B, CHCHD3, LOC399815, SLC9A3, SLC9A3-OT1, SMIM20, F8, HS1BP3, GREB1, FAM24B-CUZD1, PUDP, HAPSTR1, ATP5ME, POU6F1, UBE2MP1, DEPTOR, SLC3A1, RAB3GAP1, RAP1B, STARD4-AS1, DR1, RTN4IP1,
DNAH10, CS, CENPU, CBY3, CCDC74A, TCF12, SLC1A4, DDX23, TRPS1, FABP5, PREPL, YWHAG, CCDC149, RFK, NABP2, EVL, COA5, CDK4, MDM2, MPV17, TMTC2, PSD, C1orf21, LUZP6, MTPN,
NT5M, ST6GAL1, SLX1A, CREBBP, UBE2I, MZT2B, CNDP2, SH3BGR, GON7, INHBE, KDM5A, GNAZ, PAQR8, VPS26C, HOMEZ, MED21, KDM3A, ZC3HAV1L, HSPB1, BPGM, LOC100131655, ALAD, POLR3GL, UBE2K, TRIB2,
LPCAT1, CDC42SE1, TIAM1, EIF4EBP2, RPS2, COPZ1, ZCWPW2, GCFC2, ADO, PDE6D, SLC66A2, CAMTA1, SARNP, IFT38, C12orf57, RPS6, BLOC1S1-RDH5, HPS3, RABL2B, LOC440600, SIRT6, NTPCR, AMHR2, RASA4, ATP9B,
NBDY, BATF3, TARBP2, TSN, CCDC88B, CEP20, MYEF2, PYROXD1, BLOC1S1, STON1-GTF2A1L, MIR4685, ENDOV, CACNB3, DAZAP2, RSBN1, FLYWCH1, MKLN1, SETMAR, ISCA1, PDCL3, PI4K2B, CAND1, CFAP221, RNF144A, CYB5R4,
MAPK8IP2, TRIM9, TAF7, CUEDC2, STARD7, SLC18A2, BMERB1, NQO1, SHMT2, CLASP1, SEPSECS, PKN3, XPOT, UBE2M, LOC100129033, KCNIP4, ZNF200, TRAP1, FAM53B, SFT2D3, XKR9, FSAF1, SAMD13, BCL9, MPG,
TBC1D22A, NDUFA6, EIF4B, ACTR3, TRAF7, ATG5, LARGE1, SOX4, MOB3A, ATP5F1B, BCL10, LZTS2, MBD6, CBX4, AEBP2, CACNA1C, SRP14-DT, PPHLN1, RABL3, ALG14, ZFP1, AGGF1, STIM2, MRPL30, LOC100131691,
DHRSX, C2orf72, MTFR1, NMB, PDCD4, PUS10, ZZZ3, MSRB1, EXOC4, USP7, KIAA0513, SNX3, ITGA7, MBD5, ATP5MC2, MKLN1-AS, POLR2B, COXFA4L2, COMMD8, XXYLT1, PCYOX1L, RBM15, EIF2AK3, LOC100288778, PTPRH,
ANKRD54, SHOC2, PIM3, C5, NPR3, ACTR3B, PPP1CB, RPIA, NLGN3, RMI1, ISG20, SMC3, DICER1-AS1, VGLL4, CLN3, IFT27, GRB10, ELAPOR1, CEP41, GNG5, TRIM72, KLHDC10, P3H3, FLYWCH2, DUSP19,
SMAD6, SELENOF, RHOT1, MTHFR, TPI1, YBEY, TMSB10, AXIN2, HMGN5, MAT2A, TATDN3, TSHZ1, AMN1, RUNDC3B, ARFIP1, TMX4, FAM114A2, ANP32E, LYG2, ARPC5, CBR4, DNAJC21, ASAH2B, TNS1, CCDC121,
ZNF132, TBPL1, MPZ, ECI1, MIR1279, SLAIN2, SLC61A1, ACTR2, GSR, KLHL13, DCLRE1A, IPO5P1, SMPDL3A, NUDT19, AHCYL1, RNGTT, KIAA0930, RAP1A, MAPK6, PARD6G-AS1, HPS1, UIMC1, TIMM21, SSBP3, DENND6B,
ALDH18A1, ANKRD34A, WDR33, GEMIN8, ZBED1, NKAIN1, PDS5A, TRERF1, DNASE1, POLR2D, MEF2B, LONRF1, NME3, PEX2, HNRNPK, NTAN1, SENP1, LAMTOR4, ALDH3A2, ETFRF1, BAMBI, ASTE1, RARS2, BORCS5, DNAJC9-AS1,
ITPRIP, SPOPL, RPSAP9, MAGOHB, LMO4, TSLIG2, FBXO15, LMF2, AGA, MDFIC, PIP4K2A, GPSM2, BORCS6, ANKRD44, UBTF, MYG1, RXYLT1, PRPF38A, ZUP1, ARID5B, RHBDD2, ARRB2, RAB21, VASH2, MGC16142,
RAB36, ABITRAM, SERP1, RDH5, PCGF3, DRC8, SARS1, ZFYVE19, NRBF2, RFX7, SMARCD1, SELENOP, C9orf43, ATF7, THAP9-AS1, PLA2G6, HEMK2, RHBDL3, DCUN1D4, PITPNC1, MZF1, METTL2B, RBM20, PHC1, APOO,
SLC2A13, NDUFB10, C5orf22, RBFA, CRELD2, SGCE, DDIT4, TTLL1, KLF9, MAPRE2, MIR3198-2, TUBE1, PKNOX1, KTI12, ABAT, TTC39B, PTMA, SAR1A, MRPL35, LOC100506596, SAXO6, LOC100507217, CHCHD1, GSTM3, ACSL1,
TAMALIN, C1QL4, FAAH, HSD17B6, IRAK1BP1, STARD4, GET1, DNAJC12, SWT1, EPCIP-AS1, GNPDA2, TIGD4, ROBO1, PKIB, KCNE2, LOC100506730, PRPF18, KLRG1, TRIM54, SUB1, NLRC3, PARP1, ABHD17B, TFEB, RNU7-1,
ADNP2, CCDC159, TMEM209, TMEM81, UBN1, SMAD1, PIGF, LPIN1, SIAH2, GCHFR, LRRCC1, RPF1, CASKIN1, LSM8, ARID3C, ELOB, DSTNP2, GOLT1B, ANO6, NUDT1, INSIG1, YAF2, DIPK2A, CTDSP2, FBH1,
BRD1, WNK1, CCDC152, GTF3C6, IVNS1ABP, MAP3K12, DPCD, CIAO1, LOC100506544, MSN, WAC-AS1, SHLD2, G3BP2, RBM8A, MDH1B, FBXO8, CRADD, GPR162, REV3L, OLMALINC, DDIT3, PSMG3-AS1, EPC2, SASS6, PPFIBP2,
PLCE1, RMND5A, FUBP1, CCDC167, PTAR1, TBC1D12, MCRS1, PHF12, LOC100506870, CCDC13, DIXDC1, KHDRBS3, RPL13P5, VWA5A, CCDC39, TMEM128, NUDT9, TMEM50B, LOC100506679, FAM43A, PPP1R3F, PMVK, CIAO2A, CEP162, DNAJC14,
COX7A2L, GP1BA, ZNF837, ZNF213, ZNF236, HADHA, SYCE1L, AUTS2, CLCC1, POLR2F, PHB2, NUDT7, PDZD8, BAZ2A, CAMK2D, RPS5, SEPTIN4, MIR4680, RCOR2, PGAM1, HEY1, RAB28, RHOQ, CEPT1, PIPOX,
HNRNPF, CSTF2T, PALD1, HELB, FAM227B, ADIPOR2, ACOX2, BUD31, LIPT1, TBC1D1, MAT2B, ZNF584, ZBED4, LLPH, ID2-AS1, UGDH, ZNF407, ERVK3-1, PHGDH, RPL3, GLYR1, HIGD2A, FAM168B, LRIG1, ACOT13,
COMMD2, CNNM2, METTL25, MTRES1, RNPS1, SEMA3G, RASA4B, NSUN6, UBXN2B, RFX3, RARB, SECISBP2, ATP7A, PLEKHA8P1, CARHSP1, PDZD7, MCMBP, SNHG5, VPS16, CHCHD5, C1QL3, FAM184B, AP3M1, CPEB2, DNAI7,
SCOC-AS1, CP, EIF4A3, MYLK3, SH3BGRL, PTENP1, ZNF384, SLBP, GDAP2, RGS16, DEXI, B3GAT3, SREBF1, HNRNPH3, POLR3A, TIPE1, PMM2, USP46, SYBU, NOP10, PELI2, ZNF487, CYREN, TMT1A, CDC26,
PPM1M, RNF168, ATF4, NHLRC2, NDUFA6-DT, PIERCE2, ATOH8, SSBP2, CEP44, PPM1L, LOC100506548, SLC38A2, SNX29, MMAA, SEC63, MRPS35, KANSL2, RADX, CDK19, CHRD, ASNS, RAD23B, PYCR2, LINC02878, MON2,
HS6ST1, LOC100507291, MAP3K7, CHADL, PAM16, STX8, PSMG3, SERINC4, STON1, C17orf75, SP1, LRRC27, TLE5, TBK1, SDHAF4, DLG5-AS1, GAL3ST4, THAP9, CDC40, FOXD2, TMEM106C, CNOT2, FADS2, DCPH1, DDX18,
FBXL15, TMEM200B, DPY19L3, LOC283693, KLHL9, ANKRD36BP1, LOC653739, NRM, COX18, MDH2, SERPINB9, TRIM28, KAT6B, GNRHR2, CMTM1, KAZALD1, NUBP2, CDHR2, PBLD
